primary hypoalphalipoproteinemia 1
Homo sapiens, Rat Genome Database disease ontology annotations

A hypolipoproteinemia that is characterized by low levels of high-density lipoprotein in the blood and that has material basis in heterozygous mutation in the ABC1 gene on chromosome 9q31, which is also the site of mutations causing Tangier disease.

Identifier: DOID:0080957
Synonyms: familial HDL deficiency; familial HDL lipoprotein deficiency disease; familial high density lipoprotein deficiency; familial high density lipoprotein deficiency disease; HDL deficiency, type 2; low serum HDL cholesterol
Parent terms: is a Hypoalphalipoproteinemias
Evidence codes: EXP inferred from experiment; IAGP association of genotype and phenotype

Genes annotated directly (2):
- ABCA1 (ATP binding cassette subfamily A member 1): EXP from CTD PMID:10431236; IAGP from ClinVar; IAGP from OMIM; 21 more
- APOA1 (apolipoprotein A1): IAGP from ClinVar; IAGP from ClinVar PMID:25741868
